# PMC7350596-12864 2020 6848 MOESM1 ESM.docx-0-PTK2 PTK2

Organism: Homo sapiens
Source: Enrichr library Rummagene kinases
Set type: gene sets mined from supplementary tables of open-access papers
Resource: https://rummagene.com/

Genes (32):
- SEPTIN9 (septin 9)
- PTPRD (protein tyrosine phosphatase receptor type D)
- SDHB (succinate dehydrogenase complex iron sulfur subunit B)
- RARG (retinoic acid receptor gamma)
- PTPN11 (protein tyrosine phosphatase non-receptor type 11)
- SGK1 (serum/glucocorticoid regulated kinase 1)
- RICTOR (RPTOR independent companion of MTOR complex 2)
- RAD51C (RAD51 paralog C)
- SBDS (SBDS ribosome maturation factor)
- RUNX3 (RUNX family transcription factor 3)
- RUNX1T1 (RUNX1 partner transcriptional co-repressor 1)
- RHOA (ras homolog family member A)
- SDHD (succinate dehydrogenase complex subunit D)
- RRM1 (ribonucleotide reductase catalytic subunit M1)
- RUNX1 (RUNX family transcription factor 1)
- RASGEF1A (RasGEF domain family member 1A)
- RAD50 (RAD50 double strand break repair protein)
- SDHC (succinate dehydrogenase complex subunit C)
- RAD51D (RAD51 paralog D)
- RPTOR (regulatory associated protein of MTOR complex 1)
- RET (ret proto-oncogene)
- RAF1 (Raf-1 proto-oncogene, serine/threonine kinase)
- RECQL4 (RecQ like helicase 4)
- RB1 (RB transcriptional corepressor 1)
- RAC3 (Rac family small GTPase 3)
- PTPN13 (protein tyrosine phosphatase non-receptor type 13)
- SETBP1 (SET binding protein 1)
- RELN (reelin)
- SDC4 (syndecan 4)
- RARA (retinoic acid receptor alpha)
- RAD51 (RAD51 recombinase)
- ROS1 (ROS proto-oncogene 1, receptor tyrosine kinase)

Study: PMC7350596
